Organism: Drosophila melanogaster
Source: Gene Ontology annotations
Aspect: biological process
Evidence codes: IDA direct assay

Genes annotated directly (1):
- NAAT1 (Nutrient Amino Acid Transporter 1): involved in, IDA PMID:18718864

GO term: D-amino acid transport
The directed movement of the D-enantiomer of an amino acid into, out of or within a cell, or between cells, by means of some agent such as a transporter or pore.
Identifier: GO:0042940
Parent terms: is a amino acid transport; is a carboxylic acid transport; is a nitrogen compound transport
